RFC3
Saccharomyces cerevisiae, YeastEnrichr library PPI Hubs BioGRID 2018

Set type: interaction partners of the named gene

Genes (53):
- ASF1 (nucleosome assembly factor ASF1)
- CDC9 (DNA ligase (ATP) CDC9)
- CMP2 (calcineurin catalytic subunit A)
- CMR1 (Cmr1p)
- CRM1 (exportin CRM1)
- CSE4 (centromeric DNA-binding histone H3-like protein CSE4)
- CTF18 (Ctf18p)
- CTF4 (chromatin-binding protein CTF4)
- CTF8 (Ctf8p)
- DSN1 (MIND complex subunit DSN1)
- ECO1 (Eco1p)
- ELG1 (Elg1p)
- GIS2 (mRNA-binding translational activator GIS2)
- HHF1 (histone H4)
- HHF2 (histone H4)
- HHT1 (histone H3)
- HHT2 (histone H3)
- HSP104 (chaperone ATPase HSP104)
- HTA2 (histone H2A)
- MAP2 (methionine aminopeptidase)
- MMS22 (Mms22p)
- MPT5 (Mpt5p)
- NFI1 (SUMO ligase NFI1)
- ORA1 (oxidoreductase)
- POL12 (DNA-directed DNA polymerase alpha subunit POL12)
- POL30 (proliferating cell nuclear antigen)
- PUF2 (Puf2p)
- RAD24 (Rad24p)
- RFC1 (replication factor C subunit 1)
- RFC2 (replication factor C subunit 2)
- RFC4 (replication factor C subunit 4)
- RFC5 (replication factor C subunit 5)
- RNQ1 (prion domain-containing protein RNQ1)
- RPB3 (DNA-directed RNA polymerase II core subunit RPB3)
- RPC82 (DNA-directed RNA polymerase III subunit C82)
- RPN11 (proteasome regulatory particle lid subunit RPN11)
- RPT3 (proteasome regulatory particle base subunit RPT3)
- RVB1 (RuvB family ATP-dependent DNA helicase pontin)
- RVB2 (RuvB family ATP-dependent DNA helicase reptin)
- SHM2 (glycine hydroxymethyltransferase SHM2)
- SIZ1 (SUMO ligase SIZ1)
- SLF1 (Slf1p)
- SMT3 (SUMO family protein SMT3)
- SRO9 (Sro9p)
- SSB2 (Hsp70 family ATPase SSB2)
- TMA46 (translation machinery-associated protein TMA46)
- UBC
- UBC9 (E2 SUMO-conjugating protein UBC9)
- UBP3 (mRNA-binding ubiquitin-specific protease UBP3)
- ULP2 (SUMO protease ULP2)
- VAM6 (Vam6p)
- YCL042W (uncharacterized protein)
- YTA7 (chromatin segregase YTA7)
